# RNA-binding domain, S1

Organism: Homo sapiens
Source: Harmonizome dataset InterPro Predicted Protein Domain Annotations
Set type: protein domain
Association: protein-protein domain associations by sequence similarity to domain signatures
Measurement: association by computational motif search

Genes (12):
- DHX8 (DEAH-box helicase 8)
- EIF2S1 (eukaryotic translation initiation factor 2 subunit alpha)
- EXOSC1 (exosome component 1)
- EXOSC2 (exosome component 2)
- MRPS28 (mitochondrial ribosomal protein S28)
- PDCD11 (programmed cell death 11)
- PNPT1 (polyribonucleotide nucleotidyltransferase 1)
- POLR2G (RNA polymerase II subunit G)
- SRBD1 (S1 RNA binding domain 1)
- SUPT6H (SPT6 homolog, histone chaperone and transcription elongation factor)
- TTC14 (tetratricopeptide repeat domain 14)
- ZCCHC17 (zinc finger CCHC-type containing 17)

Link: https://www.ebi.ac.uk/interpro/entry/IPR022967
